# PMC9538974-JCB 202111137 TableS3.xlsx-AD16 EX527 Down Genes GO BP-Unnamed 67

Organism: Homo sapiens
Source: Enrichr library Rummagene signatures
Set type: gene sets mined from supplementary tables of open-access papers
Resource: https://rummagene.com/

Labelled down (16):
- ANGPT2 (angiopoietin 2)
- DLX5 (distal-less homeobox 5)
- FBLN2 (fibulin 2)
- FGF7 (fibroblast growth factor 7)
- GSN (gelsolin)
- HACL1 (2-hydroxyacyl-CoA lyase 1)
- HMOX1 (heme oxygenase 1)
- IGFBP5 (insulin like growth factor binding protein 5)
- JAG1 (jagged canonical Notch ligand 1)
- PBLD (phenazine biosynthesis like protein domain containing)
- PON2 (paraoxonase 2)
- PPARGC1B (PPARG coactivator 1 beta)
- PRDX3 (peroxiredoxin 3)
- PSMD5 (proteasome 26S subunit, non-ATPase 5)
- S100B (S100 calcium binding protein B)
- SERPINE1 (serpin family E member 1)

Study: PMC9538974
